Organism: Homo sapiens
Source: DisGeNET, curated associations
Class: Congenital Abnormality

Associated genes (5):
- RHOA (ras homolog family member A): score 0.30; CTD; 1 papers
- CAT (catalase): score 0.30; CTD; 2 papers
- EPHX1 (epoxide hydrolase 1): score 0.30; CTD; 1 papers
- WNT11 (Wnt family member 11): score 0.30; CTD; 1 papers
- CRBN (cereblon): score 0.30; CTD; 1 papers

Disease: Abnormalities, Drug-Induced
UMLS: C0000771
